ZNF518A (zinc finger protein 518A)
Homo sapiens, ChEA3 tissue library, lung

Content: genes co-expressed with the factor in samples of this tissue

Co-expressed genes (300):
BMS1P2, SMG1P6, KCNJ13, UHRF2P1, UBE2L2, FDPSP7, PARGP1, LDHAL6B, ANKRD20A5P, NR2E3, CCDC150P1, CSPG4P11, AP000769.1, TAOK1, BMS1P22, BMS1P1, TAS2R12P, ZNF512, LRRC37BP1, LINC01347, NUTM2A, AC006116.20, CTC-527H23.1, BMS1P4, AGAP5,
RBBP4P2, DMXL2, RP11-697N18.3, CASP8AP2, ADAM20, ULK4P2, RP11-100G15.12, RPL23AP34, HMGN2P28, FAM91A1, BIRC6, AF011889.5, RP11-295P9.13, RP11-576N17.3, RP11-141C7.2, PARG, KRT18P60, SNX18P26, HAPSTR1, RP11-815J4.6, CTC-250P20.2, CR848007.2, XX-FW81066F1.2, SNX18P3, AC009120.3,
NFAT5, AC007283.4, NBPF12, RP11-23J9.7, VENTXP6, GPR79P, MRPL35P3, RP11-84A14.6, RP11-508N22.9, OR2A1, RP11-848G14.2, CTD-2104P17.1, RP11-741G21.1, OR5E1P, OR5BK1P, DEFB109B, YTHDF3, RP11-481L19.3, RP11-481L19.2, CCDC196, CLDN34, RP13-228J13.10, AC004381.8, RP13-210D15.4, RP11-402G3.5,
OR10AB1P, SMG1, AC131097.4, CYP4A26P, AC010642.2, OR52H2P, FXYD6-FXYD2, AC007272.3, ANKRD20A17P, OR2A42, ENPP7P5, PTP4A1P6, ANKRD18A, RP11-113C12.4, CYP2G1P, LGALS9DP, CTC-312O10.2, ANKRD18CP, RP11-403I13.4, VPS13A, GRIFIN, RP11-403I13.9, CTD-2285G11.1, RP11-131M6.1, OR5BT1P,
MED28P8, RSU1P3, HCG22, OR8T1P, RP5-937E21.8, OR6U2P, RP11-303G3.6, PDXDC2P, RP11-106M3.2, BCRP1, BMS1P21, COX7BP2, RNF2P1, NIPA2P1, FAM25BP, BP-2171C21.2, AC073464.7, PFN1P4, SPINK7, RP11-477J21.2, FAM238A, RP5-1173I20.1, FAM74A3, RP1-172H20.4, RP3-511B24.5,
TRIM26BP, RP11-672F9.1, RP11-613H2.1, RP11-1281K21.2, AC005779.2, RP11-690I21.3, RP11-368M16.7, BP-2189O9.2, RP11-727A23.8, RP11-586K12.13, RP11-686G8.1, OR7E101P, PDZK1P1, BMS1P7, RP11-15B24.3, IFITM4P, RP11-231C14.6, REG3G, AC055876.1, CCL27, RP13-210D15.9, RP11-274B21.13, RP11-250H24.2, RP11-266K4.1, OR52V1P,
RP11-644F5.15, ANKRD62P1, FAM25A, AL450992.6, BP-21264C1.1, BMS1P3, RP11-184J23.2, GS1-124K5.8, AGAP13P, PGBD4P3, RAB11FIP1P1, SPATA20P1, ACSM5P1, SIGLEC22P, GOLGA8M, GPAA1P1, RP11-346J10.2, NUP210P3, RP11-403P17.5, ENPP7P4, ETDB, UGT2B10, RP11-382B18.5, TMED11P, ENPP7P7,
ZDHHC4P1, RP11-1280N14.3, OOSP1, RNF186, RP11-166N6.3, RP11-645C24.4, PFN1P8, CSPG4P5, RP11-192N10.2, RP11-551L14.8, NBEA, OR5BA1P, RP11-343C2.7, LY6L, PLGLA, AQP2, RP11-182J1.14, RP13-644M16.4, PCBP2P1, PDPK2P, OR6E1P, SDHAP1, RP11-157L3.6, RP11-605P22.1, MRPS6P2,
AC007875.2, C14orf180, AC093063.2, PPP1R2P4, RHOXF1P1, RP11-343C2.9, RP11-752G15.4, KRT8P47, ZBTB45P1, USP34, DPYS, RP11-402G3.3, PLGLB2, AC073135.8, CICP6, RP11-506K19.1, CYP4F35P, OR56B4, MC1R, RP11-346M5.1, AC213203.1, RP11-495P10.10, TSSK1B, AC090774.2, CTD-2649C14.1,
FAM151A, AC243587.1, HMGN2P5, RP11-702H23.2, PFN1P6, RP11-369J21.13, RP4-665N4.4, DPPA2P4, RP11-23J9.6, MYH7, CDRT15, KRTAP5-2, BLID, TDH, CTD-2313N18.7, IGHE, LINC02881, KIAA0040, AC018804.6, ADAM21, PRR13P1, IMPA1P1, ACKR5, DEFB109A, MBL3P,
UGT2B17, DPPA2P3, HNRNPA1P62, PDE4DIPP4, PFN1P3, HMGN2P35, RP11-1305N21.3, RP11-505K9.4, RP11-123K3.4, RP11-124L9.6, RP11-322N21.2, CLCP1, CD99P1, RPL23AP51, BPIFB9P, AL365273.1, AC005041.11, RP11-392E22.5, AC114737.3, CPLANE1, DIP2C-AS1, ULK4P1, TSSK2, HMGN2P38, DUXAP9,
RP11-213G2.1, ZNF337, MTUS1, TUBA3E, CCDC183, SPDYE5, RP11-98J23.2, TUBA3D, RP11-74M13.5, BEND3P3, AC018735.1, RPS21P4, CTD-2083E4.5, ULK4P3, RP11-986G18.3, SMG1P5, RP11-795F19.5, RP11-440I14.4, RP11-340E6.1, NT5C1B, PCBP2, AP005242.1, FOXS1, GKN3P, RP11-248C1.3
